# thiamine salvage

Organism: Caenorhabditis elegans
Source: Gene Ontology annotations
Aspect: biological process
Evidence codes: IBA biological aspect of ancestor

A process that generates thiamine (vitamin B1) from derivatives of it without de novo synthesis.

Genes annotated directly (1):
- tpk-1 (thiamine pyrophosphokinase 1): involved in, IBA

Identifier: GO:0036172
Parent terms: is a pyrimidine-containing compound salvage; is a thiamine biosynthetic process
